Organism: Xenopus tropicalis
Source: Gene Ontology annotations
Aspect: cellular component
Evidence codes: ISS sequence or structural similarity

Genes annotated directly (1):
- trabd2b (Trab domain containing 2B): located in, ISS

Further genes annotated to more specific terms (30):
- adcy8 (adenylate cyclase 8 (brain))
- adra1a (adrenoceptor alpha 1A)
- adra1b (adrenoceptor alpha 1B)
- adtrp (androgen-dependent TFPI-regulating protein)
- cav1 (caveolin 1)
- cav2 (caveolin 2)
- cav3 (caveolin 3, gene 1)
- cav3.2 (caveolin 3, gene 2)
- cavin1 (caveolae associated protein 1)
- cavin2 (caveolae associated protein 2)
- cavin4 (caveolae associated protein 4)
- cd36 (CD36 molecule (CD36 blood group))
- cd36l (CD36 molecule (thrombospondin receptor)-like)
- entpd1 (ectonucleoside triphosphate diphosphohydrolase 1)
- flot1 (flotillin 1)
- flot2 (flotillin 2)
- fxyd1 (FXYD domain containing ion transport regulator 1)
- htr2a (5-hydroxytryptamine (serotonin) receptor 2A, G protein-coupled)
- lipe (lipase, hormone-sensitive)
- LOC100490322 (flotillin-2)
- LOC100495442 (androgen-induced gene 1 protein)
- lrp8 (LDL receptor related protein 8)
- myof (myoferlin, gene 1)
- nos3 (nitric oxide synthase 3)
- pacsin2 (protein kinase C and casein kinase substrate in neurons 2)
- plpp1 (phospholipid phosphatase 1)
- popdc1 (popeye domain cAMP effector 1)
- scarb1 (scavenger receptor class B member 1)
- XB5922676 (provisional ortholog of caveolin 3)
- XB5932841 (provisional ortholog of caveolin 2)

GO term: plasma membrane raft
A membrane raft that is part of the plasma membrane.
Identifier: GO:0044853
Parent terms: is a membrane raft; is a plasma membrane region
Child terms with annotated genes: caveola (30)
